# HIRA (histone cell cycle regulator) (part 4 of 6)

Organism: Homo sapiens
Source: GTRD 20.06
Method: at least one ChIP-seq meta-cluster of the factor in the promoter, -1000 to +100 bp from the transcription start site

Bound genes, continued:
H2BC9, H2BP1, H2BP3, H3-3A, H3-3B, H3C1, H3C11, H3C12, H3C4, H3C5P, H3C6, H3C7, H3C8, H3C9P, H3P33, H4C1, H4C11, H4C12, H4C13, H4C16, H4C2, H4C3, H4C4, H4C5, H4C6,
H4C8, HAAO, HABP4, HACD1, HACD2, HACD3, HACL1, HACL2, HADH, HADHA, HADHB, HAGH, HAGHL, HAMP, HAND2, HAND2-AS1, HAPLN1, HAPLN2, HAPSTR1, HARBI1, HARS1, HARS2, HAS1, HAS2, HAS2-AS1,
HAS3, HASPIN, HAT1, HAUS2, HAUS4, HAUS5-DT, HAUS6, HAUS7, HAUS8, HAX1, HBD, HBG2, HBP1, HCCS-DT, HCFC1, HCFC1R1, HCFC2, HCFC2P1, HCG18, HCG20, HCG25, HCG27, HCG9, HCN1, HCN3,
HCN4, HCP5, HDAC1, HDAC10, HDAC11, HDAC11-AS1, HDAC2, HDAC3, HDAC4, HDAC4-AS1, HDAC5, HDAC6, HDAC7, HDAC9, HDDC2, HDDC3, HDGF, HDGFL2, HDGFL3, HDHD2, HDHD3, HDHD5, HDHD5-AS1, HDIP1, HDLBP,
HDX, HEATR5A, HEATR5A-DT, HEATR5B, HEATR6, HEBP1, HEBP2, HECA, HECTD1, HECTD2, HECTD4, HECW1, HECW2, HECW2-AS1, HEG1, HEIH, HELB, HELLS, HELQ, HELZ, HELZ2, HEMK1, HENMT1, HERC2P2, HERC3,
HERC4, HERC5, HERC6, HERPUD1, HERPUD2, HERPUD2-AS1, HES1, HES2, HES4, HES5, HES6, HESX1, HEXA, HEXA-AS1, HEXB, HEXD, HEXIM2, HEXIM2-AS2, HEY1, HEY2, HEY2-AS1, HGF, HGH1, HGS, HGSNAT,
HHAT, HHATL, HHEX, HHIP, HHIP-AS1, HIBCH, HIC1, HIF1A, HIF1A-AS3, HIF1AN, HIF3A, HIGD1A, HIGD2A, HIGD2B, HILPDA, HILPDA-AS1, HINFP, HINT1, HINT2, HINT3, HIP1, HIP1R, HIPK1, HIPK1-AS1, HIPK2,
HIPK3, HIRA, HIRIP3, HIST1H3B, HIST1H3C, HIST2H2AA3, HIST2H2AA4, HIST2H2BB, HIVEP1, HIVEP2, HJURP, HJV, HK1, HK2, HK2-DT, HLA-B, HLA-C, HLA-DMA, HLA-DOA, HLA-E, HLA-F, HLA-L, HLCS, HLCS-AS1, HLTF,
HLTF-AS1, HLX, HLX-AS1, HM13, HM13-AS1, HMBOX1, HMBS, HMCES, HMCN1, HMG20A, HMG20B, HMGA1, HMGA2, HMGA2-AS1, HMGB1, HMGB1P7, HMGB2, HMGB3P22, HMGCL, HMGCLL1, HMGCR, HMGCS1, HMGCS1P1, HMGN1, HMGN1P16,
HMGN2, HMGN3-AS1, HMGN4, HMGN5, HMGXB3, HMMR, HMOX1, HMOX2, HMX1, HMX3, HNMT, HNRNPA0, HNRNPA1, HNRNPA2B1, HNRNPA3, HNRNPAB, HNRNPC, HNRNPD, HNRNPDL, HNRNPF, HNRNPH1, HNRNPH2, HNRNPH3, HNRNPK, HNRNPL,
HNRNPLL, HNRNPM, HNRNPR, HNRNPU, HNRNPUL1, HNRNPUL2, HNRNPUL2-BSCL2, HOMER1, HOMER2, HOMER3, HOOK2, HOOK3, HOPX, HOTAIRM1, HOXA-AS3, HOXA1, HOXA11, HOXA11-AS, HOXA13, HOXA2, HOXA3, HOXA4, HOXA5, HOXA6, HOXA7,
HOXA9, HOXB-AS1, HOXB-AS3, HOXB2, HOXB3, HOXB4, HOXB5, HOXB6, HOXB7, HOXB8, HOXC-AS1, HOXC10, HOXC11, HOXC13, HOXC6, HOXC9, HOXD10, HOXD11, HOXD12, HOXD13, HOXD8, HOXD9, HP1BP3, HPCA, HPCAL1,
HPCAL4, HPD, HPDL, HPS1, HPS3, HPS4, HPS5, HRAS, HRCT1, HRH1, HS1BP3-IT1, HS2ST1, HS3ST2, HS3ST3A1, HS3ST3B1, HS3ST5, HS6ST3, HSBP1L1, HSCB, HSD11B1, HSD11B1L, HSD11B2, HSD17B1, HSD17B1-AS1, HSD17B11,
HSD17B12, HSD17B14, HSD17B1P1, HSD17B2, HSD17B6, HSD17B7, HSD17B8, HSD3B7, HSD52, HSDL2, HSF1, HSF2BP, HSF4, HSF5, HSP90AA1, HSP90AB1, HSP90B1, HSPA12A, HSPA14, HSPA1A, HSPA1B, HSPA1L, HSPA2, HSPA2-AS1, HSPA4,
HSPA4L, HSPA5, HSPA5-DT, HSPA6, HSPA8, HSPA9, HSPB1, HSPB6, HSPB8, HSPB9, HSPBAP1, HSPBP1, HSPD1, HSPE1, HSPE1-MOB4, HSPG2, HSPH1, HTATIP2, HTD2, HTR1B, HTR2C, HTR7, HTR7P1, HTRA3, HTT,
HTT-AS, HUNK, HUS1, HUWE1, HYAL2, HYAL3, HYCC1, HYCC2, HYI, HYI-AS1, HYKK, HYLS1, HYOU1, HYPK, IAH1, IARS1, IBA57, IBA57-DT, IBTK, ICA1L, ICAM1, ICAM3, ICAM4-AS1, ICAM5, ICE1,
ICE2, ICMT, ICMT-DT, ID1, ID2, ID2-AS1, ID3, ID4, IDE, IDH1, IDH1-AS1, IDH2, IDI1, IDUA, IER2, IER3, IER5, IFFO1, IFFO2, IFI16, IFI27, IFI27L1, IFI27L2, IFI35, IFI44,
IFI44L, IFI6, IFIH1, IFIT2, IFIT3, IFIT5, IFITM1, IFITM10, IFITM3, IFITM5, IFNA20P, IFNAR1, IFNL4P1, IFRD1, IFRD2, IFT122, IFT140, IFT172, IFT20, IFT22, IFT25, IFT27, IFT38, IFT46, IFT52,
IFT57, IFT70A, IFT70B, IFT74, IFT74-AS1, IFT80, IFT81, IFT88, IFTAP, IGBP1, IGF1R, IGF2, IGF2-AS, IGF2BP1, IGF2BP2, IGF2BP3, IGF2R, IGFBP3, IGFBP4, IGFBP5, IGFBP6, IGFBP7, IGFBP7-AS1, IGFBPL1, IGFL4,
IGFLR1, IGHEP2, IGHMBP2, IGHV1-46, IGLJ7, IGLVV-66, IGSF21, IGSF3, IGSF9B, IHH, IHO1, IK, IKBIP, IKBKB, IKBKB-DT, IKBKE, IKBKG, IKZF1, IKZF2, IKZF4, IKZF5, IL10RB, IL11, IL11RA, IL12A,
IL12A-AS1, IL15, IL15RA, IL17B, IL17D, IL17RA, IL17RB, IL17RC, IL17RD, IL18, IL18R1, IL1B, IL1R1, IL1R2, IL1RAP, IL1RAPL2, IL20, IL23A, IL31RA, IL34, IL36R, IL38, IL4I1, IL4R, IL5,
IL5RA, IL6, IL6-AS1, IL6R, IL6ST, IL6ST-DT, IL7R, ILF2, ILF3, ILF3-DT, ILK, ILKAP, ILRUN, ILRUN-AS1, IMMP1L, IMMP2L, IMMT, IMP3, IMP3P2, IMPA1, IMPA2, IMPACT, IMPDH1, IMPDH2, INA,
INAFM1, INAFM2, INAVA, INCA1, INF2, ING1, ING2, ING2-DT, ING3, ING4, ING5, INHBA, INKA1, INKA2, INKA2-AS1, INO80, INO80C, INO80D, INO80E, INPP1, INPP4A, INPP4B, INPP5A, INPP5B, INPP5D,
INPP5E, INPP5F, INPP5K, INPPL1, INS-IGF2, INSC, INSIG1, INSIG1-DT, INSIG2, INSM1, INSM2, INSYN2A, INSYN2B, INTS1, INTS10, INTS11, INTS12, INTS13, INTS14, INTS2, INTS3, INTS4, INTS5, INTS6, INTS6-AS1,
INTS6L, INTS6L-AS1, INTS6P1, INTS7, INTS8, INTS9, INVS, IP6K1, IP6K2, IP6K3, IPMK, IPO11, IPO13, IPO4, IPO5, IPO7, IPO8, IPO9, IPO9-AS1, IPPK, IQANK1, IQCC, IQCE, IQCH, IQCH-AS1,
IQCK, IQCN, IQGAP1, IQGAP2, IQGAP3, IQSEC1, IQSEC2, IQUB, IRAG1, IRAG1-AS1, IRAK1, IRAK2, IRAK3, IRAK4, IREB2, IRF1, IRF2, IRF2-DT, IRF2BP2, IRF2BPL, IRF3, IRF4, IRF6, IRF7, IRF9,
IRGQ, IRS1, IRS2, IRS4, IRX3, IRX4, IRX4-DT, IRX5, ISCA1, ISCU, ISG15, ISG20, ISG20L2, ISL1, ISL2, ISLR2, ISLR2-AS1, ISOC2, IST1, ISY1, ISY1-RAB43, ISYNA1, ITFG2, ITFG2-AS1, ITGA1,
ITGA11, ITGA2, ITGA2-AS1, ITGA2B, ITGA3, ITGA4, ITGA5, ITGA6, ITGA7, ITGA9-AS1, ITGAE, ITGAV, ITGB1, ITGB1-DT, ITGB1BP1, ITGB1BP2, ITGB2-AS1, ITGB3BP, ITGB5, ITGB6, ITGB7, ITGB8, ITGB8-AS1, ITGBL1, ITIH4,
ITIH5, ITK, ITM2C, ITPA, ITPKA, ITPKB, ITPKC, ITPR1, ITPR1-DT, ITPR2, ITPR3, ITPRID2, ITPRIP, ITPRIPL1, ITPRIPL2, ITSN1, ITSN2, IVD, IVNS1ABP, IZUMO4, JADE1, JADE2, JAG1, JAG2, JAGN1,
JAK2, JAKMIP1-DT, JAM3, JARID2, JARID2-AS1, JAZF1, JCAD, JDP2, JHY, JKAMP, JMJD1C, JMJD4, JMJD6, JMJD7, JMJD7-PLA2G4B, JMJD8, JMY, JOSD1, JOSD2, JPH2, JPT1, JPT2, JPX, JRK, JSRP1,
JTB, JTB-DT, JUN, JUNB, JUND, JUP, KALRN, KANK1, KANK2, KANSL1, KANSL1-AS1, KANSL1L, KANSL2, KANSL3, KANTR, KARS1, KARS1P2, KAT2A, KAT2B, KAT5, KAT6A, KAT6B, KAT7, KAT8, KATNA1,
KATNAL1, KATNB1, KATNBL1, KATNIP, KAZALD1, KAZALD1-DT, KAZN, KBTBD2, KBTBD3, KBTBD4, KBTBD6, KBTBD6-DT, KBTBD8, KCMF1, KCNA1, KCNAB2, KCNAB3, KCNB1, KCNC3, KCNC4, KCND1, KCNE3, KCNG1, KCNG3, KCNH1,
KCNH3, KCNH6, KCNIP2, KCNIP2-AS1, KCNIP4, KCNJ1, KCNJ15, KCNJ2, KCNJ2-AS1, KCNJ5-AS1, KCNK12, KCNK13, KCNK2, KCNK4, KCNK6, KCNK7, KCNMA1, KCNMB3, KCNMB4, KCNN2, KCNN4, KCNQ1, KCNQ1OT1, KCNQ2, KCNQ3,
KCNQ5, KCNS3, KCNT1, KCNT2, KCNV1, KCTD1, KCTD10, KCTD11, KCTD12, KCTD13, KCTD14, KCTD15, KCTD17, KCTD2, KCTD20, KCTD21, KCTD21-AS1, KCTD4, KCTD5, KCTD7, KCTD8, KCTD9, KDELR1, KDELR2, KDM1A,
KDM1B, KDM2A, KDM2B, KDM3A, KDM3B, KDM4A, KDM4B, KDM4C, KDM5A, KDM5B, KDM5C, KDM6A, KDM6B, KDM7A, KDM7A-DT, KDM8, KDSR, KDSR-DT, KEAP1, KGD4, KHDC1, KHDC1-AS1, KHDC4, KHDRBS1, KHDRBS2,
KHK, KHNYN, KIAA0232, KIAA0319L, KIAA0513, KIAA0586, KIAA0753, KIAA0825, KIAA0930, KIAA1143, KIAA1210, KIAA1217, KIAA1328, KIAA1549, KIAA1614, KIAA1671, KIAA1755, KIAA1958, KIAA2012, KIAA2013, KIAA2013P1, KICS2, KIDINS220, KIF11, KIF13A,
KIF15, KIF17, KIF18A, KIF18B, KIF1A, KIF1B, KIF20A, KIF20B, KIF22, KIF23, KIF23-AS1, KIF2A, KIF2C, KIF3B, KIF3C, KIF4B, KIF5B, KIF7, KIF9, KIFC1, KIFC2, KIFC3, KIN, KIRREL1, KIRREL3,
KITLG, KIZ, KLC1, KLC2, KLC4, KLF10, KLF11, KLF13, KLF14, KLF16, KLF2, KLF2-DT, KLF3, KLF4, KLF5, KLF6, KLF7, KLHDC1, KLHDC10, KLHDC2, KLHDC3, KLHDC8B, KLHL11, KLHL13, KLHL17,
KLHL18, KLHL2, KLHL20, KLHL21, KLHL22, KLHL24, KLHL25P1, KLHL28, KLHL35, KLHL36, KLHL42, KLHL5, KLHL7, KLHL8, KLK13, KLK2, KLK8, KLLN, KLRD1, KLRK1, KMO, KMT2A, KMT2B, KMT2C, KMT2D,
KMT2E, KMT5A, KMT5B, KMT5C, KNL1, KNOP1, KNSTRN, KNTC1, KPNA2, KPNA2P1, KPNA3, KPNA4, KPNA5, KPNA6, KPNA7, KPNB1, KPNB1-DT, KPTN, KRABD2, KRABD3, KRABD4, KRABD5, KRAS, KRCC1, KREMEN1,
KRI1, KRIT1, KRR1, KRT10, KRT10-AS1, KRT15, KRT18, KRT18P55, KRT19P3, KRT24, KRT7, KRT8, KRT80, KRT87P, KRT8P12, KRTAP1-5, KRTAP10-12, KRTAP2-3, KRTAP4-3, KRTAP4-9, KRTAP9-10P, KRTCAP2, KRTCAP3, KSR1, KTN1,
KTN1-AS1, KXD1, KYAT1, KYAT3, L1CAM, L2HGDH, L3HYPDH, L3MBTL1, L3MBTL2, L3MBTL3, LACC1, LACTB, LACTB2-AS1, LAG3, LAGE3, LAIR1, LAMA2, LAMA4, LAMA5, LAMB1, LAMB2, LAMC1, LAMC3, LAMP1, LAMTOR1,
LAMTOR2, LAMTOR3, LAMTOR4, LAMTOR5, LAMTOR5-AS1, LANCL1, LAPTM4A, LARGE1, LARGE1-AS1, LARGE2, LARP1, LARP1B, LARP1BP1, LARP4, LARP4B, LARP4B-DT, LARP6, LARP7, LARS2, LASP1, LAT2, LATS1, LATS2, LAX1, LAYN,
LBH, LBHD1, LBR, LBX1-AS1, LBX2, LCA5, LCA5L, LCAT, LCLAT1, LCMT1, LCMT1-AS1, LCMT2, LCOR, LCORL, LDAF1, LDB1, LDB2, LDHA, LDHB, LDLR, LDLRAD2, LDLRAD4, LDLRAP1, LDOC1, LEAP2,
LEF1, LEF1-AS1, LEFTY1, LEKR1, LEMD1, LEMD2, LEMD3, LENEP, LENG8, LENG8-AS1, LENG9, LEO1, LEPR, LEPROT, LEPROTL1, LETM1, LETM2, LETMD1, LFNG, LGALS1, LGALS3BP, LGALS8, LGALS9, LGALSL, LGI3,
LGR4, LGR5, LHB, LHFPL2, LHFPL7, LHPP, LHX1, LHX2, LHX2-AS1, LHX3, LHX6, LHX9, LIAS, LIAT1, LIF-AS1, LIF-AS2, LIFR, LIFR-AS1, LIG1, LIG3, LIG4, LILRB3, LIMA1, LIMD1, LIMD2,
LIME1, LIMK1, LIMK2, LIMS1, LIMS2, LIN28B, LIN37, LIN52, LIN7A, LIN7B, LIN7C, LINC-PINT, LINC00161, LINC00184, LINC00189, LINC00200, LINC00240, LINC00261, LINC00297, LINC00301, LINC00327, LINC00330, LINC00365, LINC00385, LINC00454,
LINC00460, LINC00466, LINC00467, LINC00471, LINC00472, LINC00473, LINC00484, LINC00486, LINC00513, LINC00540, LINC00547, LINC00554, LINC00567, LINC00574, LINC00607, LINC00616, LINC00624, LINC00629, LINC00632, LINC00662, LINC00665, LINC00667, LINC00685, LINC00687, LINC00703,
LINC00706, LINC00708, LINC00709, LINC00847, LINC00853, LINC00857, LINC00863, LINC00869, LINC00881, LINC00886, LINC00904, LINC00908, LINC00910, LINC00917, LINC00921, LINC00933, LINC00937, LINC00940, LINC00941, LINC00943, LINC00957, LINC00960, LINC00970, LINC01003, LINC01010,
LINC01011, LINC01013, LINC01022, LINC01089, LINC01108, LINC01115, LINC01126, LINC01128, LINC01132, LINC01144, LINC01145, LINC01148, LINC01152, LINC01191, LINC01198, LINC01201, LINC01231, LINC01260, LINC01270, LINC01271, LINC01273, LINC01280, LINC01285, LINC01300, LINC01336,
LINC01347, LINC01348, LINC01359, LINC01376, LINC01392, LINC01409, LINC01410, LINC01431, LINC01465, LINC01483, LINC01497, LINC01503, LINC01513, LINC01547, LINC01558, LINC01567, LINC01569, LINC01572, LINC01587, LINC01589, LINC01607, LINC01619, LINC01623, LINC01629, LINC01635,
LINC01637, LINC01671, LINC01703, LINC01730, LINC01750, LINC01770, LINC01775, LINC01778, LINC01783, LINC01806, LINC01816, LINC01818, LINC01825, LINC01829, LINC01844, LINC01852, LINC01888, LINC01902, LINC01909, LINC01910, LINC01914, LINC01915, LINC01931, LINC01943, LINC01944,
LINC01960, LINC01962, LINC01969, LINC01970, LINC01990, LINC01998, LINC02015, LINC02018, LINC02026, LINC02076, LINC02096, LINC02098, LINC02104, LINC02105, LINC02112, LINC02115, LINC02139, LINC02142, LINC02166, LINC02172, LINC02193, LINC02210, LINC02226, LINC02243, LINC02265,
LINC02288, LINC02310, LINC02356, LINC02363, LINC02366, LINC02387, LINC02410, LINC02432, LINC02453, LINC02454, LINC02482, LINC02504, LINC02511, LINC02518, LINC02532, LINC02541, LINC02542, LINC02577, LINC02610, LINC02614, LINC02615, LINC02643, LINC02671, LINC02684, LINC02693,
LINC02709, LINC02716, LINC02722, LINC02739, LINC02756, LINC02762, LINC02764, LINC02774, LINC02777, LINC02798, LINC02843, LINC02848, LINC02851, LINC02863, LINC02868, LINC02872, LINC02875, LINC02889, LINC02900, LINC02901, LINC02902, LINC02907, LINC02909, LINC02920, LINC02941,
LINC02971, LINC02980, LINC02983, LINC02985, LINC02987, LINC03008, LINC03011, LINC03017, LINC03021, LINC03025, LINC03048, LINC03052, LINC03065, LINC03126, LINC03143, LINC03146, LINC03235, LINGO1, LIPA, LIPE, LIPG, LIPH, LIPT1, LIPT2, LIPT2-AS1,
LITAF, LITAFD, LITATS1, LIX1L, LLGL2, LLPH, LLPH-DT, LMAN2, LMAN2L, LMBR1, LMBR1L, LMBRD2, LMF1, LMF2, LMLN, LMNA, LMNB1, LMNB1-DT, LMNB2, LMO4, LMO7, LMO7-AS1, LMOD1, LMTK3, LMX1A,
LMX1B-DT, LNC-LBCS, LNCATV, LNCOC1, LNCTAM34A, LNP1, LNPK, LNX2, LOC100128093, LOC100128362, LOC100130357, LOC100130612, LOC100130861, LOC100131496, LOC100287290, LOC100287808, LOC100288637, LOC100289230, LOC100310782, LOC100419092, LOC100419318, LOC100419700, LOC100419928, LOC100420423, LOC100420990,
LOC100421667, LOC100421782, LOC100422399, LOC100422497, LOC100422549, LOC100505942, LOC100506235, LOC100507053, LOC100507562, LOC100652758, LOC100996660, LOC101926907, LOC101927018, LOC101927344, LOC101927377, LOC101927414, LOC101927557, LOC101927588, LOC101927605, LOC101927608, LOC101927609, LOC101927661, LOC101927702, LOC101927896, LOC101927993,
LOC101928053, LOC101928188, LOC101928450, LOC101928796, LOC101928893, LOC101928924, LOC101929130, LOC101929270, LOC101929470, LOC101929494, LOC101929536, LOC101929538, LOC101929566, LOC101929609, LOC102546299, LOC102723324, LOC102723566, LOC102723701, LOC102723708, LOC102723834, LOC102724023, LOC102724624, LOC105274304, LOC105369147, LOC105369167,
LOC105369187, LOC105369558, LOC105369728, LOC105369885, LOC105369908, LOC105369911, LOC105370047, LOC105370103, LOC105370532, LOC105370777, LOC105370792, LOC105370947, LOC105371062, LOC105371430, LOC105371735, LOC105371762, LOC105371956, LOC105371993, LOC105372068, LOC105372165, LOC105372253, LOC105372295, LOC105372424, LOC105372430, LOC105372435,
LOC105372480, LOC105372558, LOC105372703, LOC105372705, LOC105372969, LOC105372988, LOC105373346, LOC105373418, LOC105373496, LOC105373953, LOC105373974, LOC105374171, LOC105374971, LOC105375070, LOC105375851, LOC105376060, LOC105376292, LOC105376350, LOC105376805, LOC105376944, LOC105377134, LOC105378482, LOC105378933, LOC107984643, LOC107984851,
LOC107984948, LOC107985020, LOC107985532, LOC107986208, LOC107986277, LOC110467521, LOC112268136, LOC115308161, LOC122526780, LOC124900193, LOC124900217, LOC124900256, LOC124900268, LOC124900275, LOC124900306, LOC124900339, LOC124900372, LOC124900414, LOC124900427, LOC124900430, LOC124900439, LOC124900460, LOC124900637, LOC124901355, LOC124901405,
LOC124901526, LOC124901635, LOC124901861, LOC124902280, LOC124902324, LOC124902453, LOC124902629, LOC124902723, LOC124902769, LOC124902827, LOC124903031, LOC124903398, LOC124903419, LOC124903420, LOC124903422, LOC124903629, LOC124903667, LOC124903670, LOC124903852, LOC124903931, LOC124903956, LOC124904039, LOC124904048, LOC124904137, LOC124904154,
LOC124904535, LOC124904613, LOC124904640, LOC124904642, LOC124904686, LOC124904695, LOC124904710, LOC124904795, LOC124904890, LOC124904917, LOC124905013, LOC124905092, LOC124905119, LOC124905258, LOC124905716, LOC124906209, LOC124906712, LOC124906892, LOC124907725, LOC124907880, LOC124907890, LOC124909376, LOC127814295, LOC284788, LOC389199,
LOC392145, LOC400622, LOC401442, LOC645967, LOC646012, LOC651644, LOC730098, LOC780529, LOH12CR2, LONP1, LONRF1, LONRF3, LOX, LOXHD1, LOXL1, LOXL1-AS1, LOXL2, LOXL2-AS1, LOXL3, LPAR1, LPAR6, LPCAT2BP, LPCAT3, LPCAT4, LPGAT1,
LPGAT1-AS1, LPIN1, LPIN2, LPIN3, LPP, LPP-AS2, LPXN, LRAT, LRATD1, LRATD2, LRBA, LRCH1, LRCH2, LRCH3, LRCH4, LRFN4, LRFN5, LRIF1, LRIG1, LRIG2, LRIG2-DT, LRIG3, LRIG3-DT, LRP1, LRP1-AS,
LRP10, LRP11, LRP11-AS1, LRP12, LRP2BP, LRP3, LRP4-AS1, LRP5, LRP5L, LRP6, LRP8, LRPAP1, LRR1, LRRC1, LRRC14, LRRC17, LRRC2, LRRC2-AS1, LRRC20, LRRC23, LRRC24, LRRC27, LRRC28, LRRC32, LRRC34,
LRRC37A3, LRRC37A5P, LRRC37A6P, LRRC37B, LRRC38, LRRC3B, LRRC4, LRRC40, LRRC41, LRRC42, LRRC45, LRRC46, LRRC47, LRRC49, LRRC4C, LRRC56, LRRC57, LRRC58, LRRC61, LRRC71, LRRC73, LRRC75B, LRRC78P, LRRC8A, LRRC8B,
LRRC8C, LRRC8C-DT, LRRC8D, LRRFIP1, LRRFIP2, LRRIQ1, LRRK1, LRRN1, LRRN2, LRRTM2, LRSAM1, LRTM1, LRWD1, LSAMP, LSM1, LSM10, LSM14A, LSM14B, LSM3, LSM4, LSM5, LSM7, LSM8, LSMEM1, LSMEM2,
LSP1, LSP1P4, LSR, LSS, LTA4H, LTAP1, LTB4R, LTB4R2, LTBP1, LTBP2, LTBP3, LTBP4, LTBR, LTC4S, LTO1, LTV1, LUC7L, LUC7L2, LUC7L3, LUCAT1, LUM, LURAP1L, LURAP1L-AS1, LUZP1, LUZP2,
LVRN, LY6G5C, LY6H, LY6K, LY6S-AS1, LYNX1, LYPD5, LYPLA1, LYPLA2, LYPLAL1, LYPLAL1-DT, LYRM1, LYRM2, LYRM4, LYRM7, LYSET, LYSMD1, LYSMD2, LYSMD3, LYST, LZIC, LZTFL1, LZTR1, LZTS2, LZTS3,
MACF1, MACIR, MACROD1, MACROD2, MACROH2A1, MAD1L1, MAD2L1, MAD2L1BP, MADD, MAEA, MAF1, MAFA, MAFB, MAFF, MAFG, MAFK, MAG, MAGEA8, MAGEC1, MAGED1, MAGED2, MAGI1, MAGI2, MAGI2-AS3, MAGI3,
MAGIX, MAGOH, MAGOH-DT, MAGOHB, MAGT1, MAIP1, MAJIN, MAK16, MALAT1, MALSU1, MALT1, MALT1-AS1, MAMDC2-AS1, MAMDC4, MAML1, MAML2, MAML3, MAMSTR, MAN1A1, MAN1A2, MAN1B1, MAN1B1-DT, MAN1C1, MAN2A2, MAN2B1,
MAN2C1, MANBA, MANBAL, MANCR, MANEA, MANEA-DT, MANF, MANSC1, MAOA, MAP1A, MAP1B, MAP1LC3A, MAP1LC3B, MAP1S, MAP2K2, MAP2K3, MAP2K4, MAP2K4P1, MAP2K6, MAP2K7, MAP3K1, MAP3K10, MAP3K11, MAP3K12, MAP3K13,
MAP3K14, MAP3K15, MAP3K2, MAP3K2-DT, MAP3K20, MAP3K3, MAP3K4, MAP3K4-AS1, MAP3K5, MAP3K7, MAP3K7CL, MAP3K8, MAP4, MAP4K1, MAP4K1-AS1, MAP4K2, MAP4K3, MAP4K3-DT, MAP4K4, MAP4K5, MAP6D1, MAP7, MAP7-AS1, MAP7D1, MAP7D2,
MAP7D3, MAP9, MAPDA, MAPK1, MAPK10, MAPK11, MAPK12, MAPK13, MAPK14, MAPK1IP1L, MAPK3, MAPK6, MAPK6-DT, MAPK7, MAPK8, MAPK8IP3, MAPK9, MAPK9-DT, MAPKAP1, MAPKAPK3, MAPKAPK5, MAPKAPK5-AS1, MAPKBP1, MAPRE2, MAPRE3,
MARCHF1, MARCHF10, MARCHF10-DT, MARCHF11, MARCHF4, MARCHF6, MARCHF6-DT, MARCHF7, MARCHF8, MARCHF9, MARCKS, MARCOL, MARF1, MARK1, MARK2, MARK3, MARS1, MARVELD1, MARVELD2, MASCRNA, MASP1, MAST1, MAST2, MAST4, MASTL,
MAT2A, MAT2B, MATCAP1, MATCAP2, MATN2, MATN3, MATR3, MAU2, MAVS, MAX, MAZ, MB21D2, MBD1, MBD3, MBD3L1, MBD4, MBD5, MBD6, MBIP, MBLAC1, MBLAC2, MBNL1, MBNL1-AS1, MBNL2, MBNL3,
MBOAT1, MBOAT2, MBOAT7, MBP, MBTD1, MBTPS1, MC1R, MCAM, MCC, MCCC1, MCCC2, MCCD1, MCEE, MCF2L2, MCFD2, MCIDAS, MCL1, MCM2, MCM3, MCM3AP, MCM3AP-AS1, MCM4, MCM6, MCM7, MCM8,
MCM8-AS1, MCM9, MCMBP, MCMDC2, MCOLN1, MCPH1, MCPH1-DT, MCRIP1, MCRIP2, MCRS1, MCTP1, MCTP2, MCTS2, MDC1, MDFIC, MDGA1, MDGA2, MDH1, MDH1B, MDH2, MDK, MDM2, MDM4, MDN1, MDP1,
ME1, ME2, ME3, MEA1, MEAF6, MEAK7, MECOM, MECP2, MECR, MED1, MED10, MED11, MED12L, MED13, MED13L, MED14, MED15, MED15P6, MED16, MED17, MED18, MED19, MED20, MED22, MED23,
MED24, MED25, MED26, MED27, MED28, MED29, MED30, MED31, MED4, MED6, MED7, MED8, MED9, MEF2A, MEF2C, MEF2C-AS1, MEF2C-AS2, MEF2D, MEG3, MEGF10, MEGF6, MEGF8, MEGF9, MEIG1, MEIOB,
MEIOC, MEIS1, MEIS1-AS2, MEIS2, MEIS3, MELK, MELTF, MELTF-AS1, MEMO1, MEOX1, MEPCE, MERTK, MESP1, MEST, MESTIT1, MET, METAP1, METAP2, Metazoa_SRP, METRN, METRNL, METTL1, METTL13, METTL14, METTL14-DT,
METTL15, METTL16, METTL17, METTL18, METTL21A, METTL22, METTL23, METTL25, METTL25B, METTL26, METTL27, METTL2A, METTL3, METTL4, METTL5, METTL8, METTL9, MEX3A, MEX3B, MEX3C, MEX3D, MFAP4, MFF, MFF-DT, MFGE8,
MFHAS1, MFN1, MFN2, MFNG, MFSD1, MFSD11, MFSD12, MFSD6, MFSD8, MGA, MGAT1, MGAT2, MGAT3, MGAT4B, MGAT5, MGAT5B, MGC12916, MGLL, MGME1, MGRN1, MGST1, MGST2, MGST3, MHENCR, MIA2,
MIA2-AS1, MIA3, MIAT, MIB1, MIB2, MICA, MICAL1, MICAL2, MICAL3, MICALL1, MICALL2, MICB, MICOS13, MICU1, MICU2, MICU3, MID1IP1, MIDEAS, MIDEAS-AS1, MIDN, MIEF1, MIER1, MIER3, MIF, MIF4GD,
MIGA1, MIGA2, MIIP, MILIP, MIMS1, MIMT1, MINCR, MINDY1, MINDY2, MINDY2-DT, MINDY3, MINK1, MIOS, MIOX, MIPEP, MIPEPP3, MIPOL1, MIR100HG, MIR106B, MIR1225, MIR1226, MIR1227, MIR1228, MIR1229, MIR1237,
MIR1238, MIR124-2, MIR124-2HG, MIR124-3, MIR1245A, MIR1245B, MIR1249, MIR1258, MIR125B1, MIR1260B, MIR1284, MIR1288, MIR1302-3, MIR130A, MIR130AHG, MIR132, MIR137HG, MIR145, MIR1470, MIR148A, MIR152, MIR1538, MIR155HG, MIR181A2HG, MIR181B2,
MIR191, MIR1915, MIR193A, MIR193B, MIR194-2HG, MIR196A1, MIR199A1, MIR199A2, MIR199B, MIR204, MIR210, MIR210HG, MIR2113HG, MIR212, MIR218-1, MIR219A1, MIR221, MIR222, MIR2276, MIR22HG, MIR23A, MIR25, MIR27A, MIR301B, MIR30A,
MIR3120, MIR3124, MIR3142HG, MIR3143, MIR3153, MIR3154, MIR3162, MIR3165, MIR3170, MIR3178, MIR3180-5, MIR3185, MIR3187, MIR3188, MIR3189, MIR3190, MIR3193, MIR3195, MIR3199-2, MIR31HG, MIR320A, MIR323B, MIR324, MIR33B, MIR34AHG,
MIR34B, MIR34C, MIR3611, MIR3613, MIR3621, MIR3650, MIR3651, MIR365BHG, MIR3661, MIR3663, MIR3665, MIR3668, MIR3681HG, MIR3689A, MIR3689B, MIR3689C, MIR3689D1, MIR3689D2, MIR3689E, MIR378A, MIR378D2HG, MIR3912, MIR3913-1, MIR3926-2, MIR3928,
MIR3934, MIR3936HG, MIR3938, MIR3939, MIR3972, MIR3973, MIR410, MIR425, MIR4257, MIR4258, MIR4261, MIR4273, MIR4281, MIR4289, MIR4291, MIR4326, MIR4425, MIR4434, MIR4435-2, MIR4435-2HG, MIR4449, MIR4453HG, MIR4458HG, MIR4466, MIR4470,
MIR4479, MIR4482, MIR4487, MIR4492, MIR4500HG, MIR4505, MIR4512, MIR4515, MIR4519, MIR4520-2, MIR4521, MIR4525, MIR4530, MIR4634, MIR4638, MIR4645, MIR4665, MIR4696, MIR4710, MIR4727, MIR4728, MIR4730, MIR4733HG, MIR4734, MIR4746,
MIR4749, MIR4754, MIR4757, MIR4767, MIR4768, MIR4787, MIR4795, MIR4799, MIR485, MIR490, MIR499A, MIR499B, MIR503, MIR5087, MIR5091, MIR5188, MIR5191, MIR542, MIR548AL, MIR548AQ, MIR548AW, MIR548H3, MIR548Z, MIR5580, MIR5588,
MIR5689HG, MIR5695, MIR5696, MIR570, MIR574, MIR5787, MIR583, MIR585, MIR596, MIR6078, MIR6080, MIR6089, MIR6090, MIR6124, MIR615, MIR616, MIR618, MIR619, MIR625, MIR638, MIR645, MIR647, MIR648, MIR6512, MIR6515,
MIR656, MIR663B, MIR668, MIR6720, MIR6726, MIR6728, MIR6735, MIR6737, MIR6738, MIR6752, MIR6757, MIR6770-1, MIR6776, MIR6777, MIR6781, MIR6782, MIR6786, MIR6790, MIR6802, MIR6807, MIR6816, MIR6819, MIR6821, MIR6825, MIR6827,
MIR6828, MIR6832, MIR6859-1, MIR6859-4, MIR6864, MIR6865, MIR6891, MIR6892, MIR7111, MIR7155, MIR760, MIR762HG, MIR7845, MIR8052, MIR8073, MIR8077, MIR8078, MIR9-1, MIR9-1HG, MIR9-3HG, MIR924HG, MIR93, MIR933, MIR99AHG, MIRLET7A2,
MIRLET7I, MIRLET7IHG, MIS12, MIS18A, MIS18BP1, MISFA, MISO1, MISP, MITD1, MITF, MIX23, MKI67, MKKS, MKLN1, MKLN1-AS, MKNK1, MKNK2, MKRN1, MKRN2, MKS1, MLEC, MLF2, MLH1, MLH3, MLKL,
MLLT1, MLLT10, MLLT3, MLLT6, MLPH, MLST8, MLX, MLXIP, MLXIPL, MMAB, MMACHC, MMADHC, MMADHC-DT, MME, MMEL1, MMGT1, MMP10, MMP11, MMP14, MMP16, MMP2, MMP23B, MMP24OS, MMP3, MMP8,
MMRN2, MMS19, MMS22L, MMUT, MN1, MND1, MNMIP1, MNT, MNX1, MNX1-AS2, MOAP1, MOB1A, MOB1B, MOB3A, MOB3C, MOB4, MOCS1, MOCS2, MOCS2-DT, MOCS3, MOGS, MOK, MON1A, MON1B, MON2,
MORC2, MORC2-AS1, MORC3, MORC4, MORF4L1, MORF4L2, MORN1, MORN2, MORN3, MORN5, MOSMO, MOSPD1, MOSPD2, MOV10, MOV10L1, MOXD1, MPC1, MPC2, MPDU1, MPDU1-AS1, MPDZ, MPG, MPHOSPH10, MPHOSPH10P1, MPHOSPH6,
MPHOSPH8, MPHOSPH9, MPI, MPLKIP, MPND, MPO, MPP2, MPP3, MPP4, MPPE1, MPRIP, MPST, MPV17, MPV17L2, MPZ, MPZL1, MPZL3, MRAS, MRC2, MRFAP1, MRFAP1L2, MRGBP, MRGPRF, MRGPRF-AS1, MRI1,
MRM1, MRM2, MRM3, MRNIP, MRNIP-DT, MROH1, MROH5, MROH6, MROH7, MROH8, MRPL1, MRPL10, MRPL11, MRPL12, MRPL13, MRPL14, MRPL16, MRPL17, MRPL18, MRPL2, MRPL20, MRPL20-AS1, MRPL21, MRPL24, MRPL27,
MRPL28, MRPL30, MRPL32, MRPL33, MRPL34, MRPL35, MRPL36, MRPL39, MRPL4, MRPL40, MRPL42, MRPL43, MRPL44, MRPL45, MRPL46, MRPL48, MRPL49, MRPL51, MRPL52, MRPL53, MRPL54, MRPL55, MRPL57, MRPL58, MRPL9,
MRPS11, MRPS12, MRPS14, MRPS16, MRPS16P3, MRPS17, MRPS18B, MRPS18C, MRPS2, MRPS21P7, MRPS22, MRPS23, MRPS24, MRPS27, MRPS28, MRPS30, MRPS30-DT, MRPS31P5, MRPS33, MRPS34, MRPS35, MRPS5, MRPS6, MRPS7, MRPS9,
MRPS9-AS1, MRRF, MRTFA, MRTFB, MRTO4, MSANTD2, MSANTD2-AS1, MSANTD3, MSANTD4, MSC, MSC-AS1, MSH2, MSH3, MSH4, MSH5, MSH5-SAPCD1, MSH6, MSI2, MSL1, MSL2, MSL3, MSL3P1, MSLNL, MSMO1, MSMP,
MSRA, MSRB1, MSRB3, MST1, MST1L, MSTO1, MT-ATP6, MT-ATP8, MT-CO1, MT-CO2, MT-CO3, MT-CYB, MT-ND1, MT-ND2, MT-ND3, MT-ND4, MT-ND4L, MT-ND6, MT-RNR1, MT-RNR2, MT-TA, MT-TC, MT-TD, MT-TE, MT-TF,
MT-TG, MT-TI, MT-TK, MT-TL1, MT-TM, MT-TN, MT-TP, MT-TQ, MT-TR, MT-TS1, MT-TT, MT-TV, MT-TW, MT-TY, MT1A, MT1E, MT1JP, MT1X, MT2A, MT3, MTA1, MTA2, MTA3, MTAP, MTARC2,
MTATP6P26, MTBP, MTCH1, MTCH2, MTCL1, MTCL3, MTCO3P12, MTCP1, MTCYBP6, MTDH, MTDHP2, MTDHP3, MTDHP4, MTERF1, MTERF2, MTERF3, MTERF4, MTF1, MTF2, MTFMT, MTFP1, MTFR1, MTFR1L, MTFR2, MTG1,
MTG2, MTHFD1, MTHFD1L, MTHFD2, MTHFD2L, MTHFR, MTHFS, MTHFSD, MTIF2, MTIF3, MTMR1, MTMR10, MTMR11, MTMR12, MTMR2, MTMR3, MTMR4, MTMR7, MTMR9, MTMR9LP, MTNAP1, MTND5P11, MTND5P2, MTNR1B, MTO1,
MTOR, MTPAP, MTR, MTREX, MTRF1, MTRF1L, MTRFR, MTRR, MTSS1, MTSS2, MTURN, MTUS1, MTUS2, MTX1, MTX2, MUC1, MUC20, MUC3A, MUC4, MUC5B, MUC6, MUL1, MUS81, MUTYH, MVB12A,
MVD, MVK, MVP, MX1, MX2, MXD1, MXD3, MXD4, MXI1, MXRA5, MXRA7, MXRA8, MYADM, MYBL1, MYC, MYCBP, MYCBP2, MYCBP2-AS1, MYCBPAP, MYCL, MYCNOS, MYD88, MYDGF, MYEF2, MYEOV,
MYG1, MYG1-AS1, MYH10, MYH11, MYH7B, MYH9, MYH9-DT, MYL12-AS1, MYL12A, MYL12B, MYL5, MYL6, MYL6B, MYL6B-AS1, MYL7, MYL9, MYLIP, MYLK, MYLK3, MYNN, MYO10, MYO15A, MYO15B, MYO18A, MYO19,
MYO1B, MYO1B-AS1, MYO1C, MYO1E, MYO1F, MYO1G, MYO3A, MYO5C, MYO6, MYO9A, MYO9B, MYOCD, MYOF, MYOM2, MYOZ3, MYPN, MYPOP, MYZAP, MZF1, MZT2A, MZT2B, N4BP2, N4BP2L1, N4BP2L2, NAA10,
NAA15, NAA20, NAA25, NAA30, NAA35, NAA38, NAA40, NAA50, NAA50P2, NAA60, NAA80, NAAA, NAALADL2, NAB1, NAB2, NABP1, NABP2, NACA, NACAD, NADK, NADK2, NAE1, NAF1, NAGA, NAGK,
NAGLU, NAGPA, NAGPA-AS1, NAGS, NAIF1, NALCN, NALF1, NAMPT, NAMPT-AS1, NANOS1, NANOS3, NANP, NANS, NAP1L1, NAP1L4, NAP1L5, NAPA, NAPB, NAPEPLD, NAPG, NAPRT, NARF, NARF-AS2, NARS1, NARS2,
NASP, NAT10, NAT14, NAT16, NAT9, NAV1, NAV2, NAV2-AS4, NAV3, NAXD, NAXD-AS1, NAXE, NBDY, NBEA, NBEAL1, NBEAP4, NBN, NBPF1, NBPF11, NBPF12, NBPF14, NBPF15, NBPF19, NBPF25P, NBR1,
NBR2, NCALD, NCAM1, NCAM2, NCAPD2, NCAPD3, NCAPG, NCAPG2, NCAPH, NCAPH2, NCBP1, NCBP2, NCBP2AS2, NCBP3, NCCRP1, NCDN, NCK1, NCK1-DT, NCKAP5-AS2, NCKAP5L, NCKIPSD, NCLN, NCOA1, NCOA2, NCOA3,
NCOA4, NCOA7, NCOR1, NCOR2, NCR1, NCR3, NCS1, NCSTN, NDC1, NDC80, NDE1, NDEL1, NDFIP1, NDFIP2, NDFIP2-AS1, NDNF, NDOR1, NDP, NDRG1, NDRG2, NDRG3, NDRG4, NDST1, NDST2, NDUFA1
